Organism: Homo sapiens
Source: TFLink, small- and large-scale evidence

Targets (1):
TLR4

Transcription factor: ZNF160 (zinc finger protein 160)
